Organism: Homo sapiens
Source: miEAA, miRWalk GO mature

microRNAs (139):
- hsa-let-7a-5p
- hsa-let-7b-5p
- hsa-let-7d-5p
- hsa-let-7f-5p
- hsa-miR-1-3p
- hsa-miR-101-3p
- hsa-miR-103a-3p
- hsa-miR-106a-5p
- hsa-miR-106b-5p
- hsa-miR-107
- hsa-miR-10a-5p
- hsa-miR-10b-5p
- hsa-miR-1180-3p
- hsa-miR-122-5p
- hsa-miR-1229-3p
- hsa-miR-124-3p
- hsa-miR-125a-5p
- hsa-miR-125b-5p
- hsa-miR-126-3p
- hsa-miR-126-5p
- hsa-miR-128-3p
- hsa-miR-1296-5p
- hsa-miR-1301-3p
- hsa-miR-130a-3p
- hsa-miR-130b-3p
- hsa-miR-130b-5p
- hsa-miR-132-3p
- hsa-miR-133a-3p
- hsa-miR-134-5p
- hsa-miR-140-5p
- hsa-miR-141-3p
- hsa-miR-142-3p
- hsa-miR-143-3p
- hsa-miR-145-5p
- hsa-miR-146b-3p
- hsa-miR-147a
- hsa-miR-148a-3p
- hsa-miR-148b-3p
- hsa-miR-149-5p
- hsa-miR-150-5p
- hsa-miR-152-3p
- hsa-miR-155-5p
- hsa-miR-15a-5p
- hsa-miR-15b-5p
- hsa-miR-16-5p
- hsa-miR-17-5p
- hsa-miR-181c-5p
- hsa-miR-185-5p
- hsa-miR-186-5p
- hsa-miR-18a-3p
- hsa-miR-18a-5p
- hsa-miR-192-5p
- hsa-miR-193b-3p
- hsa-miR-194-5p
- hsa-miR-195-5p
- hsa-miR-196a-5p
- hsa-miR-197-3p
- hsa-miR-199a-5p
- hsa-miR-19a-3p
- hsa-miR-19b-3p
- hsa-miR-200b-3p
- hsa-miR-200c-3p
- hsa-miR-204-5p
- hsa-miR-205-5p
- hsa-miR-20a-3p
- hsa-miR-20a-5p
- hsa-miR-20b-5p
- hsa-miR-21-5p
- hsa-miR-210-3p
- hsa-miR-211-5p
- hsa-miR-215-5p
- hsa-miR-22-3p
- hsa-miR-222-3p
- hsa-miR-223-3p
- hsa-miR-23a-3p
- hsa-miR-24-3p
- hsa-miR-26a-5p
- hsa-miR-26b-5p
- hsa-miR-27a-3p
- hsa-miR-296-3p
- hsa-miR-29a-3p
- hsa-miR-29b-3p
- hsa-miR-29c-3p
- hsa-miR-302a-3p
- hsa-miR-302d-3p
- hsa-miR-30a-5p
- hsa-miR-30b-5p
- hsa-miR-30c-5p
- hsa-miR-31-3p
- hsa-miR-31-5p
- hsa-miR-32-5p
- hsa-miR-320a-3p
- hsa-miR-328-3p
- hsa-miR-330-3p
- hsa-miR-330-5p
- hsa-miR-331-3p
- hsa-miR-335-5p
- hsa-miR-342-3p
- hsa-miR-346
- hsa-miR-34a-5p
- hsa-miR-34b-3p
- hsa-miR-34b-5p
- hsa-miR-361-5p
- hsa-miR-365a-3p
- hsa-miR-3691-5p
- hsa-miR-372-3p
- hsa-miR-373-3p
- hsa-miR-375-3p
- hsa-miR-378a-3p
- hsa-miR-379-5p
- hsa-miR-383-5p
- hsa-miR-423-5p
- hsa-miR-424-5p
- hsa-miR-433-3p
- hsa-miR-454-5p
- hsa-miR-484
- hsa-miR-501-5p
- hsa-miR-503-5p
- hsa-miR-504-5p
- hsa-miR-505-3p
- hsa-miR-520g-3p
- hsa-miR-520h
- hsa-miR-524-5p
- hsa-miR-615-3p
- hsa-miR-615-5p
- hsa-miR-633
- hsa-miR-659-3p
- hsa-miR-671-3p
- hsa-miR-671-5p
- hsa-miR-7-5p
- hsa-miR-744-5p
- hsa-miR-760
- hsa-miR-877-5p
- hsa-miR-9-5p
- hsa-miR-92a-3p
- hsa-miR-92b-3p
- hsa-miR-92b-5p
- hsa-miR-93-5p
- hsa-miR-98-5p

microRNA set: GO0008083 growth factor activity
